Organism: Homo sapiens
Source: ChEA3, ARCHS4 co-expression library
Content: the 300 genes whose expression follows the factor's most closely across public RNA-seq samples

Co-expressed genes (300):
DNASE1L2 FZR1 MSLNL WFIKKN1 ZNF276 TIGD5 DMPK SLFNL1 OR6L2P RAB26 PZP RABL6 MFSD12 ACP4 AKNA LRFN4 P2RY11 KAZALD1 RNF225 MAP3K12 E4F1 EME2 SPSB2 MCRIP2 ZAP70
ETS1 ARHGEF1 ARHGAP45 CACTIN GVINP1 ACAP1 CSNK1D CYTH1 TMC8 PTPRC SUN2 IKZF1 MCCD1 WIPF1 ZNF446 IL7R CIMAP1B TCF7 TMEM120B CPS1 JMJD8 TBC1D10C RASAL3 STK10 ITGAL
TMC6 RASGRP2 CCDC88C ZNF646 BTN3A1 LENEP LIMD2 CD247 RHOF ARHGAP30 TFAP2A CD3E TMEM184A FYB1 GGCX TMC5 BRICD5 NPY4R GRK6 NLRC3 NLRC5 KLF2 TXNIP NPY4R2 FCMR
DOCK8 PDE4D ADGRE5 PRR25 PIK3CD FMNL1 IL16 FGD3 RASSF5 HLA-E P2RY8 ST3GAL2 MLLT6 CORO1A CARD11 GGA3 ATM HCLS1 TRAF3IP3 SEMA4D RTEL1-TNFRSF6B GPSM3 CD7 EVL RNF166
SPOCK2 ABCA7 TRIM41 BRD9 TRANK1 RBL2 RECQL4 JADE2 HAGHL FYN PCED1B PSD4 RIPOR2 DEF6 ARHGAP25 LCP2 TAGAP RASA3 CIMAP1A SLFN5 CD6 ARHGAP4 RASGRP1 CD37 SSH2
ITK TMEM63A PTPRCAP CD28 FAM78A ARHGEF18 CCDC88B DOCK2 HSD17B1P1 NLRP1 SIPA1 RAC2 ZNF324 LSP1 DENND1C KLF13 B2M IL10RA CARMIL2 GIPC3 CXCR4 HLA-A PSTPIP1 CSK PRSS56
SEPTIN1 SMCHD1 ICAM3 ADCY7 CD5 GMIP CD53 SMAP2 PBXIP1 HLA-B WAS MYO1F SASH3 IL2RG GRK2 DBNL DNAH17 IL2RB GZMM JAML CYTH4 FAM53B GIMAP6 LAT LAMA1
STAT5B STK4 SMCR8 STAT6 EVI2B S1PR4 DPEP2 CYLD B3GALT4 GIMAP4 BTN3A3 LCP1 TRABD2A AVPR2 ITGA4 MYO1G TRAC GIMAP8 DENND2D SELL ARHGEF3 IRF1 SELPLG EMB NBEAL2
IL4R RESF1 PARP8 PLCB2 TRBC2 TAS1R3 EPB41 ARRB2 GIMAP1-GIMAP5 SIGIRR PTPRJ PARVG RAB43 PPP1R15B R3HDM4 SORL1 ABHD17A CYTIP PIK3IP1 HEXIM1 MC1R RASSF3 SLAMF6 RNF213 LIME1
ABTB1 WASH6P INPP5D MBNL1 PACS1 ITGB2 XPO6 RCSD1 PRKCH RGS14 ANTKMT PCNX1 DOCK10 CDC42SE1 CIRBP GLI4 DUS1L PRSS53 CD96 ANKRD44 RBM38 ZBTB7B SCML4 HLA-C TAP1
MOB3A RIN3 HPDL SLC7A6 PTPN6 RNF44 SH2D2A TAP2 JUNB FLI1 HCG27 ITPKB OXNAD1 ADAM8 GIMAP1 ARHGDIA GPR174 EFHD2 LCK MAP3K3 LAPTM5 SLC33A2 KLRK1 CD48 MAP3K1
JAK3 FRAT1 APBB1IP CD8A AKAP13 INPP4A SH3BP1 ZFPM1 CD52 PREX1 LRCH4 CDKN1B MZF1 DOCK11 PGGHG SH2D1A TRBC1 SGSH ARRDC2 ATG16L2 SNRK E2F3P1 LRRC24 KMT2D TNFRSF10C

Transcription factor: ZNF831 (zinc finger protein 831)
